familial progressive hyperpigmentation with or without hypopigmentation
Rattus norvegicus, Rat Genome Database disease ontology annotations

A skin disease characterized by progressive, diffuse hyperpigmentation of variable intensity sometimes associated with cafe-au-lait macules and larger hypopigmented ash-leaf macules that has material basis in heterozygous mutation in the KITLG gene on chromosome 12q21.32.

Identifier: DOID:0111373
Synonyms: familial progressive hyperpigmentation; FPHH; melanosis universalis hereditaria; MUH
Parent terms: is a autosomal dominant disease; is a Hyperpigmentation
Evidence codes: ISO sequence orthology

Genes annotated directly (1):
- Kitlg (KIT ligand): ISO from OMIM; ISO from ClinVar PMID:24033266
